Organism: Aspergillus nidulans FGSC A4
Source: Gene Ontology annotations
Aspect: cellular component
Evidence codes: IBA biological aspect of ancestor; IEA electronic annotation

Genes annotated directly (2):
- ANIA_01660 (putative telomere length regulator protein (Rif1)): is active in, IBA
- ANIA_08876 (putative cell cycle checkpoint protein Rad17): is active in, IBA

Genes annotated directly: is active in, IEA (5):
- ANIA_02491 (MCM DNA helicase complex subunit MCM2)
- ANIA_06616 (protein nuvG)
- ANIA_00556 (MRX complex nuclease subunit)
- LSM3
- ANIA_07325 (DNA-directed DNA polymerase delta POL3)

Further genes annotated to more specific terms (3):
ANIA_04797, ANIA_02141, ANIA_01906

GO term: chromosome, telomeric repeat region
A complex of DNA and protein that seals the end of a chromosome. The telomeric repeat DNA consists of simple tandemly repeated sequences specific for each species. Typically one strand is G-rich and the other C-rich. The G-rich strand forms a 3'-terminal overhang, the length of which varies with species. The single strand overhang is bound by a variety of proteins, including telomere capping proteins that bind to the single-stranded DNA and seal the telomeric loop.
Identifier: GO:0140445
Parent terms: is a chromosome, telomeric region
Child terms with annotated genes: telomere cap complex (3)
